Organism: Macaca mulatta
Source: Gene Ontology annotations
Aspect: biological process
Evidence codes: IEA electronic annotation

Genes annotated directly (1):
- FGF1 (fibroblast growth factor 1): involved in, IEA

GO term: branch elongation involved in ureteric bud branching
The growth of a branch of the ureteric bud along its axis.
Identifier: GO:0060681
Parent terms: is a branch elongation of an epithelium; part of branching involved in ureteric bud morphogenesis; part of ureteric bud elongation
